# regulation of animal organ formation

Organism: Mus musculus
Source: miEAA, miRPathDB GO Biological process mature

microRNAs (2):
- mmu-miR-664-3p
- mmu-miR-503-5p
